# SAP18

Organism: Homo sapiens
Source: miEAA, NPInter precursor

microRNAs (5):
- hsa-mir-99a
- hsa-mir-99b
- hsa-mir-216b
- hsa-mir-421
- hsa-mir-32
